GO term: exon-exon junction subcomplex mago-y14
Species: Rattus norvegicus
Database: Gene Ontology annotations
Description: Component of the core exon-exon-junction complex (EJC). Fairly conserved in eukaryotes; in Drosophila, consists of the Mago and Y14 (tsunagi) gene products. Important for coupling nuclear and cytoplasmic events in gene expression. Inhibits the ATPase activity of eIF4AIII (Q9VHS8) to ensure a stable association of the EJC core with the mRNA.
Identifier: GO:1990501
Synonyms: exon junction subcomplex MAGOH-Y14; MGN-RBM8A complex
Parent terms: is a exon-exon junction complex; is a ATPase inhibitor complex
Aspect: cellular component
Evidence codes: IBA biological aspect of ancestor; IEA electronic annotation; ISO sequence orthology

Genes annotated directly (3):
- Magoh (mago homolog, exon junction complex subunit): part of, IBA; ISO
- Magohb (mago homolog B, exon junction complex subunit): part of, IBA; IEA; ISO
- Rbm8a (RNA binding motif protein 8A): part of, IEA; ISO
